microRNA set: CCUGGCA
Species: Sus scrofa
Database: miEAA, miRBase Seed family mature

microRNAs (1):
- ssc-miR-221-5p
